Organism: Homo sapiens
Source: Human Phenotype Ontology gene annotations

Genes with this phenotype in their diseases (6):
- ASXL1 (ASXL transcriptional regulator 1): Aggressive systemic mastocytosis (ORPHA:98850, frequent)
- CBL (Cbl proto-oncogene): Aggressive systemic mastocytosis (ORPHA:98850, frequent)
- LYST (lysosomal trafficking regulator): Chédiak-Higashi syndrome (ORPHA:167, very frequent)
- RUNX1 (RUNX family transcription factor 1): Aggressive systemic mastocytosis (ORPHA:98850, frequent)
- SRSF2 (serine and arginine rich splicing factor 2): Aggressive systemic mastocytosis (ORPHA:98850, frequent)
- TET2 (tet methylcytosine dioxygenase 2): Aggressive systemic mastocytosis (ORPHA:98850, frequent)

Phenotype: Increased CD25+ mast cell proportion
An increased proportion of mast cells are positive for the cell surface marker CD25 (also called interleukin-2 receptor alpha chain).
Identifier: HP:0031408
Parent terms: is a Abnormal mast cell morphology
